Organism: Dictyostelium discoideum
Source: Gene Ontology annotations
Aspect: biological process
Evidence codes: IMP mutant phenotype

Genes annotated directly (1):
- lvsB (BEACH domain-containing protein): involved in, IMP PMID:25086066

GO term: negative regulation of endosomal vesicle fusion
Any process that stops, prevents or reduces the frequency, rate or extent of endosomal vesicle fusion.
Identifier: GO:1905362
Synonyms: down regulation of endosomal vesicle fusion; down regulation of endosome vesicle fusion; down-regulation of endosomal vesicle fusion; down-regulation of endosome vesicle fusion; downregulation of endosomal vesicle fusion; downregulation of endosome vesicle fusion
Parent terms: is a negative regulation of vesicle fusion; is a regulation of endosomal vesicle fusion
Regulates: negatively regulates endosomal vesicle fusion
